Disease: spinal muscular atrophy with progressive myoclonic epilepsy
Species: Homo sapiens
Database: Alliance of Genome Resources disease annotations
Description: A motor neuron disease characterized by severe and progressive myoclonic epilepsy and lower-motor-neuron disease that has material basis in homozygous or compound heterozygous mutation in the ASAH1 gene on chromosome 8p22.
Identifier: DOID:0111527
Synonyms: hereditary myoclonus and progressive distal muscular atrophy; hereditary myoclonus-progressive distal muscular atrophy syndrome; hereditary myoclonus with progressive distal muscular atrophy; Jankovic Rivera syndrome; SMA-PME; SMAPME
Parent terms: is a autosomal recessive disease; is a childhood spinal muscular atrophy; is a distal myopathy; is a progressive myoclonus epilepsy
Evidence codes: IAGP association of genotype and phenotype; IEA electronic annotation

Associated genes (1):
- ASAH1 (N-acylsphingosine amidohydrolase 1): implicated via orthology, IEA based on Asah1 (Mmu) | implicated, IAGP
